Organism: Mus musculus
Source: MSigDB 2026.2.Mm, BioCarta pathways

Members (10):
- Ibsp (integrin binding sialoprotein)
- Col4a5 (collagen, type IV, alpha 5)
- Alpl (alkaline phosphatase, liver/bone/kidney)
- Col4a2 (collagen, type IV, alpha 2)
- Spp1 (secreted phosphoprotein 1)
- Col4a1 (collagen, type IV, alpha 1)
- Col4a4 (collagen, type IV, alpha 4)
- Enpp1 (ectonucleotide pyrophosphatase/phosphodiesterase 1)
- Col4a3 (collagen, type IV, alpha 3)
- Col4a6 (collagen, type IV, alpha 6)

Gene list: BIOCARTA_NPP1_PATHWAY
Regulators of Bone Mineralization
